GO term: 3-deoxy-7-phosphoheptulonate synthase activity
Species: Nakaseomyces glabratus CBS 138
Database: Gene Ontology annotations
Description: Catalysis of the reaction: D-erythrose 4-phosphate + H2O + phosphoenolpyruvate = 7-phospho-2-dehydro-3-deoxy-D-arabino-heptonate + phosphate.
Identifier: GO:0003849
Synonyms: 2-dehydro-3-deoxyphosphoheptonate aldolase activity
Parent terms: is a transferase activity, transferring alkyl or aryl (other than methyl) groups
Aspect: molecular function
Evidence codes: IEA electronic annotation

Genes annotated directly (1):
- ARO3 (3-deoxy-7-phosphoheptulonate synthase ARO3): enables, IEA
